# myeloid cell differentiation

Organism: Danio rerio
Source: FishEnrichr library Phenotype GeneRIF Predicted zscore
Set type: genes predicted for the term from their co-expression with genes already linked to it

Genes (79):
- dusp6 (dual specificity phosphatase 6)
- net1 (neuroepithelial cell transforming 1)
- mcamb (melanoma cell adhesion molecule b)
- krt8 (keratin 8)
- cav1 (caveolin 1)
- myb (MYB proto-oncogene, transcription factor)
- rpl22l1 (ribosomal protein L22-like 1)
- fzd2 (frizzled class receptor 2)
- tlr3 (toll-like receptor 3)
- boc (BOC cell adhesion associated, oncogene regulated)
- snx5 (sorting nexin 5)
- havcr1 (hepatitis A virus cellular receptor 1)
- foxc1a (forkhead box C1a)
- rpl5a (ribosomal protein L5a)
- tnfrsf1a (tumor necrosis factor receptor superfamily, member 1a)
- lrrk2 (leucine-rich repeat kinase 2)
- col1a1b (collagen, type I, alpha 1b)
- ponzr1 (plac8 onzin related protein 1)
- itgav (integrin subunit alpha V)
- id3 (inhibitor of DNA binding 3)
- vclb (vinculin b)
- mmp2 (matrix metallopeptidase 2)
- col10a1a (collagen, type X, alpha 1a)
- grna (granulin a)
- foxo4 (forkhead box O4)
- bmp2a (bone morphogenetic protein 2a)
- klf6a (KLF transcription factor 6a)
- notch2 (notch receptor 2)
- ctsk (cathepsin K)
- enpp1 (ectonucleotide pyrophosphatase/phosphodiesterase 1)
- rgs2 (regulator of G protein signaling 2)
- osr1 (odd-skipped related transcription factor 1)
- rpl22 (ribosomal protein L22)
- ybx1 (Y box binding protein 1)
- itgb1a (integrin subunit beta 1a)
- trpv1 (transient receptor potential cation channel, subfamily V, member 1)
- mmp14a (matrix metallopeptidase 14a (membrane-inserted))
- irf7 (interferon regulatory factor 7)
- mafba (MAF bZIP transcription factor Ba)
- vgll4b (vestigial-like family member 4b)
- tnfb (tumor necrosis factor b (TNF superfamily, member 2))
- cnn2 (calponin 2)
- ifi30a (IFI30 lysosomal thiol reductase a)
- cd2ap (CD2 associated protein)
- mpeg1.1 (macrophage expressed 1, tandem duplicate 1)
- wasb (WASP actin nucleation promoting factor b)
- tfec (transcription factor EC)
- jupa (junction plakoglobin a)
- jam3b (junctional adhesion molecule 3b)
- lum (lumican)
- naca (nascent polypeptide associated complex subunit alpha)
- lyn (LYN proto-oncogene, Src family tyrosine kinase)
- dlx3b (distal-less homeobox 3b)
- fam53b (family with sequence similarity 53 member B)
- entpd1 (ectonucleoside triphosphate diphosphohydrolase 1)
- rasgrp4 (RAS guanyl releasing protein 4)
- col1a1a (collagen, type I, alpha 1a)
- plod1a (procollagen-lysine, 2-oxoglutarate 5-dioxygenase 1a)
- ifitm5 (interferon induced transmembrane protein 5)
- enpp2 (ectonucleotide pyrophosphatase/phosphodiesterase 2)
- wnt5b (wingless-type MMTV integration site family, member 5b)
- pak2a (p21 protein (Cdc42/Rac)-activated kinase 2a)
- npsn (nephrosin)
- kremen1 (kringle containing transmembrane protein 1)
- vdac2 (voltage-dependent anion channel 2)
- p4ha2 (procollagen-proline, 2-oxoglutarate 4-dioxygenase (proline 4-hydroxylase), alpha polypeptide 2)
- rac2 (Rac family small GTPase 2)
- cfl1l (cofilin 1 (non-muscle), like)
- nme2b.1 (NME/NM23 nucleoside diphosphate kinase 2b, tandem duplicate 1)
- lmo2 (LIM domain only 2 (rhombotin-like 1))
- creb3l2 (cAMP responsive element binding protein 3 like 2)
- zeb2a (zinc finger E-box binding homeobox 2a)
- foxc1b (forkhead box C1b)
- mmp14b (matrix metallopeptidase 14b (membrane-inserted))
- msna (moesin a)
- cebpa (CCAAT enhancer binding protein alpha)
- gpr84 (G protein-coupled receptor 84)
- gata5 (GATA binding protein 5)
- rpl3 (ribosomal protein L3)
